# lung alveolus development (GO:0048286)

Organism: Mus musculus
Source: miEAA, GO Annotations indirect mature

microRNAs (168):
mmu-miR-466d-5p, mmu-miR-338-3p, mmu-miR-136-5p, mmu-miR-3102-3p, mmu-miR-486a-5p, mmu-miR-804, mmu-miR-466a-5p, mmu-miR-342-3p, mmu-miR-466j, mmu-miR-3108-5p, mmu-miR-29b-3p, mmu-miR-466b-3p, mmu-miR-186-5p, mmu-miR-802-5p, mmu-miR-546, mmu-miR-1298-5p, mmu-miR-384-5p, mmu-miR-138-5p, mmu-miR-501-5p, mmu-miR-296-3p, mmu-miR-494-3p, mmu-miR-466n-5p, mmu-miR-491-5p, mmu-miR-3473a, mmu-miR-16-5p,
mmu-miR-665-3p, mmu-miR-124-3p, mmu-miR-467g, mmu-miR-5101, mmu-miR-7b-5p, mmu-miR-346-3p, mmu-miR-466n-3p, mmu-miR-743b-3p, mmu-miR-370-3p, mmu-miR-3089-5p, mmu-miR-466e-3p, mmu-miR-106b-5p, mmu-miR-340-5p, mmu-miR-466c-3p, mmu-miR-10b-5p, mmu-miR-329-3p, mmu-miR-382-5p, mmu-miR-466f-3p, mmu-miR-1941-3p, mmu-miR-19a-3p, mmu-miR-20a-5p, mmu-miR-323-3p, mmu-miR-486b-5p, mmu-miR-466o-3p, mmu-miR-29b-2-5p,
mmu-miR-31-5p, mmu-miR-344f-5p, mmu-miR-30a-5p, mmu-miR-466e-5p, mmu-miR-425-5p, mmu-miR-5046, mmu-miR-1b-5p, mmu-miR-134-5p, mmu-miR-362-5p, mmu-miR-181a-5p, mmu-miR-709, mmu-miR-539-3p, mmu-miR-1251-5p, mmu-miR-30b-5p, mmu-miR-33-5p, mmu-miR-292a-5p, mmu-miR-664-3p, mmu-miR-421-3p, mmu-miR-208a-3p, mmu-miR-1187, mmu-miR-532-3p, mmu-miR-185-5p, mmu-miR-34b-5p, mmu-miR-541-5p, mmu-miR-126a-3p,
mmu-miR-212-5p, mmu-miR-410-3p, mmu-miR-130b-3p, mmu-miR-1192, mmu-miR-669m-5p, mmu-miR-298-5p, mmu-miR-466i-5p, mmu-miR-1195, mmu-miR-150-5p, mmu-miR-101a-3p, mmu-miR-717, mmu-miR-369-3p, mmu-miR-466i-3p, mmu-miR-9-5p, mmu-miR-1b-3p, mmu-miR-133a-3p, mmu-miR-466p-3p, mmu-miR-30e-5p, mmu-miR-466h-5p, mmu-miR-582-5p, mmu-miR-669m-3p, mmu-miR-106a-5p, mmu-miR-200c-3p, mmu-miR-129-5p, mmu-miR-758-3p,
mmu-miR-30d-5p, mmu-miR-466d-3p, mmu-miR-130a-3p, mmu-miR-499-5p, mmu-miR-146a-5p, mmu-miR-18a-5p, mmu-miR-1264-3p, mmu-miR-466m-3p, mmu-miR-93-5p, mmu-miR-592-5p, mmu-miR-199a-5p, mmu-miR-504-5p, mmu-miR-374b-5p, mmu-miR-149-5p, mmu-miR-301b-3p, mmu-miR-101b-3p, mmu-miR-290a-5p, mmu-miR-3105-3p, mmu-miR-181b-5p, mmu-miR-3086-3p, mmu-miR-30c-5p, mmu-miR-5098, mmu-miR-466a-3p, mmu-miR-5135, mmu-miR-466l-3p,
mmu-miR-882, mmu-miR-297b-3p, mmu-miR-5127, mmu-miR-760-5p, mmu-miR-24-3p, mmu-miR-344e-3p, mmu-miR-15a-5p, mmu-miR-324-3p, mmu-miR-466p-5p, mmu-miR-684, mmu-miR-223-3p, mmu-miR-743a-3p, mmu-miR-124-5p, mmu-miR-335-3p, mmu-miR-339-5p, mmu-miR-495-3p, mmu-miR-362-3p, mmu-miR-466l-5p, mmu-miR-344d-3p, mmu-miR-466m-5p, mmu-miR-10a-5p, mmu-miR-3090-3p, mmu-miR-20b-5p, mmu-miR-669g, mmu-miR-3097-3p,
mmu-miR-143-3p, mmu-miR-511-3p, mmu-miR-466q, mmu-miR-1943-5p, mmu-miR-190a-5p, mmu-miR-17-5p, mmu-miR-377-3p, mmu-miR-669n, mmu-miR-17-3p, mmu-miR-29a-3p, mmu-miR-3090-5p, mmu-miR-3065-5p, mmu-miR-1a-3p, mmu-miR-21a-5p, mmu-miR-466k, mmu-miR-26a-5p, mmu-miR-381-3p, mmu-miR-208b-3p
